Organism: Homo sapiens
Source: Harmonizome dataset GeneSigDB Published Gene Signatures
Set type: PubMedID
Association: gene-PubMedID associations by PubMedID of publication reporting gene signature
Measurement: association by data aggregation

Genes (175):
NCBP2, RNF141, JTB, MARCHF7, PPP1R17, NSMF, CLPTM1, CCNA2, WDR48, TRAPPC1, LAMA1, SEPTIN5, CD5L, DBP, ACSM2A, PGLS, MYO5A, PRC1, CRYGD, ATP6V0D1, CYC1, CLCN4, INTS5, EFS, SNAI2,
THRB, IRX3, KLK3, MDP1, S1PR3, SIN3B, GSN, GLI3, TAP1, BCL2L11, ANK3, FCGR1A, YIPF5, LIPE, HTR7, TM4SF1, COLGALT1, MRPL11, ALKBH5, GPS2, PON3, ACP6, MS4A2, RALGPS2, LYL1,
SERPINA3, HACL2, TM7SF3, HSD17B1, ZNF467, ECI2, RXRG, ALDOA, MBD6, PKLR, SNORD78, FOXK1, ZNF326, E2F1, LIFR, NR1H2, MIR142, LRWD1, ATP7B, KLHL9, KIF1A, FABP9, GABARAP, CCL2, CBX2,
D2HGDH, AGRN, MATN1, TMEM45A, ZFP36L1, GSX1, ANXA11, NSUN2, ADAM10, ADCY3, WHR1, CDK2AP2, GNAQ, TAX1BP3, PIM1, PDGFRB, CAPN2, SNORA57, GPSM3, FOXA2, RTN3, VPS25, ADPGK, CUBN, MC2R,
VAX2, MED22, DHRS7, CAB39, B2M, MRPL24, ARHGAP9, S100A9, CALM3, STRBP, CDC7, WNT10B, KHDRBS1, PHAF1, DR1, PA2G4, DIP2B, VWF, H3C7, GNG10, CD14, SPAST, BAG6, ETHE1, CASP4,
AP2M1, DHX16, HAT1, STK38, CNOT8, EIF2S1, BPHL, COX5B, MCM3, ING4, EEIG1, NDRG1, MB, SSBP4, STEEP1, TYMS, COPB1, PRDX3, DPP4, LAMA5, PCBP4, UNG, FOXC2, WDR45, LYZ,
PDLIM7, ENTPD4, DPEP1, DDX18, PACS1, IFIH1, CGGBP1, PAFAH2, CYP27B1, TFB2M, LANCL2, UMPS, ENDOG, GBA2, TNNI3, PRKACA, ZW10, FKBP1B, YY1, ADAM3A, TUBB6, INCENP, RNASEH2A, CMPK2, NPHP4

Gene list: 17009876-tableS3b
Study: PMID:17009876
Link: http://genesigdb.org/genesigdb/signaturedetail.jsp?signatureId=17009876-tableS3b
